Organism: Homo sapiens
Source: Harmonizome dataset CTD Gene-Disease Associations
Set type: disease
Association: gene-disease associations by manual literature curation
Measurement: association by literature curation

Genes (557):
SLC22A2, CYP3A4, PRL, FOS, CASP3, CYP2D6, DRD2, TNF, ABCB1, MAPK1, CAT, KCNH2, MAPK3, BDNF, IL6, BAX, BCL2, JUN, CYP1A2, HTR2C, POMC, NOS2, DRD1, IL1B, CYP3A5,
NPY, EGR1, RELA, REN, TH, CYP2C19, IFNG, CRH, CYP2C9, VEGFA, GABRA1, NFKB1, HTR1A, MAPK8, TAC1, CASP9, INHBE, PENK, NR3C1, HTR2A, BCL2L1, SOD1, CXCL8, OPRM1, SLC22A1,
NUPR1, SOD2, HMGCS1, CCL2, CASP7, AKT1, ASNS, CREB1, TP53, SLC6A4, GSK3B, GSTP1, GABRG2, MAOB, DEPP1, CASP8, HMOX1, AVP, DUSP1, PTGS2, GAD1, IL2, DRD3, GFAP, TGFB1,
TAGLN, CYP2B6, IL10, FAS, CALCA, CYP2C8, PARP1, CTNNB1, IL4, ACHE, ARC, JUNB, MAOA, TRH, FGF2, NR1I2, CYP1A1, SLC22A3, ABCC2, ABCG2, MPO, CES2, LHB, DDIT3, HOMER1,
LSS, HRH1, ICAM1, CYP2E1, FABP1, CCND1, MYC, FOSB, NGF, HSPA1A, MMP9, NR0B2, SERPINA3, WIPI1, ABCC3, GABRB2, IL1A, NFKBIA, EDN1, ALDH1A1, GDPD3, ABCB11, SLC2A3, SLC6A3, GAP43,
GRM1, ABCC1, CCL5, NPPA, FNDC4, MCL1, NTRK2, CXCL1, SREBF1, PRKCB, ASAH1, CDKN1A, GRIK2, AGT, GRIN2A, GRIN2B, PRLR, INS, PDYN, GOT2, EGR2, COL1A1, ABCC4, IGF1, SLC22A5,
OPRK1, RGS2, APP, GRIA2, MAP2, GNAI2, STAT3, EGFR, NFE2L2, MKI67, GRIK5, CXCL10, CDK1, SLC22A7, FOSL2, GDNF, PLAT, OXT, CCNB1, TNFRSF10B, VCAM1, HPN, CTSL, ALB, CDK5,
S100B, LEP, ADORA1, BAK1, NOS1, CDK2, NR4A1, CNR1, ATF3, KCNJ3, MAPK14, CRYAB, OPRD1, COMT, KCNJ6, PER1, UGT1A1, GRIN1, PLCL1, TRHR, HTR1B, DRD4, TNFSF10, CREM, ADORA2A,
RGS4, FSHB, GRIA1, CTSD, SCD, PLCB1, GAPDH, NPPB, SULT1A1, MAP1LC3B, GH1, FMO1, PRKCD, CLU, PPP1R1B, CYCS, CASP12, DBH, TIMP1, RELN, GRIA3, SIGMAR1, PRKCG, XIAP, CAMK2A,
LOX, SGK1, CDKN1B, MYH7, CTSB, GPX1, MAPT, BNIP3, POR, NES, GLUL, PHYH, LBP, NREP, CA2, CAMK4, BBC3, TIMP2, ADRB1, GAD2, G6PD, PLP1, TLR4, GSTM1, GAL,
AP1S1, CFLAR, FASLG, BIRC5, CCND3, SERPINE1, GRM5, MMP2, CASP4, SERPINI1, GABRA4, HMGCS2, PLG, EDNRB, GADD45A, GNAI1, ADRB2, NR1D1, STAR, PER2, CDK4, MMP13, S100A9, GABRB3, HSPA5,
NR3C2, PPARG, TPI1, MAP2K1, ATF4, SLC17A7, RB1, ATP2A2, CALM2, UGT1A6, PLA2G4A, TNFSF11, BID, EGR3, ATP1A1, INHA, PKM, TNFRSF11B, SYP, CCNA2, HSD11B2, NEFH, PDE4B, PPP3CA, KCNN2,
CYP2A6, IL2RA, PRKACB, GABRA2, PVALB, CTSK, ACP5, ITPR1, BCHE, IL12B, TFRC, FN1, NRP1, MSMO1, UBC, RRM2, TUBB3, GAST, ELK1, KRT8, INSR, PPARGC1A, MAP1B, GSR, CEBPA,
MBP, SLC1A1, HERPUD1, PPP1R15A, CCKBR, ACSL5, NTF3, GABRD, CCK, NR4A2, ABCA1, HAL, SLC18A2, ADRA1A, HTR6, ALPL, BMP4, LDLR, LPL, HTR7, GABRB1, FDFT1, PTK2B, SNCA, CES1,
CSNK2A1, CCND2, IL12A, ADCY8, JUND, IGFBP1, SLC22A4, ITGA2, SLC2A1, UCHL1, DPYSL3, CPSF6, ID2, CCL3, VGF, CXCL2, CD36, PCNA, SREBF2, DCAF8, NDUFV2, NOS3, H2AX, GCLC, BAD,
VLDLR, PRKCE, DDC, ST13, HIF1A, HMGCR, CYP27A1, HSF1, DUSP8, MEF2A, CYP3A7, SQSTM1, EPHX2, COL1A2, ARNT, GSK3A, S100A4, CSF2, NDRG2, CKB, NQO1, SLC1A2, AKR7A3, SLC6A2, GABRA6,
DUSP6, CEBPB, HIGD1A, CCNL1, BCL2L11, RGS8, F2, CITED2, ADIPOQ, SLC10A1, CYP1B1, UGT2B17, FCGR2B, EIF2AK3, EIF2S1, SLC17A6, EFNA2, MT2A, HSPD1, SDC4, EFNA1, GPX3, TPD52L1, CYB5A, HTR2B,
CDH1, HSPA1B, BIRC3, ABCC6, HSPB1, ME1, HRH2, NTS, EIF4EBP1, KCNJ5, ARHGAP5, NGFR, GNAS, GLO1, TUBA4A, TNFRSF1A, GSTM2, SLC22A6, P4HA1, NQO2, GSTT1, CYP19A1, ACTA2, SULT2A1, ORM2,
ALDOC, ARRB2, CAMK2D, PLCG1, SQLE, NCALD, NRN1, ABCG1, MAPK9, TJP1, TRIB3, HPS1, SPP1, NDUFA5, HSPA8, SPARC, MGMT, BTG2, CALM1, HTR3A, HINT1, PPARD, NR1I3, TEX261, PHGDH,
CAMK2B, APOA1, IL18, IL5, PDGFRB, CASP2, ATP6V1B2, PDE4A, PMP22, SCARB1, TF, CEBPD, MSH2, CDKN2C, CX3CL1, APOE, DUSP10, SLC6A6, FABP4, GJA1, TNFAIP3, ATP5F1B, UBA52, CRY1, NSF,
CASP6, ACO2, AR, S100A8, FOSL1, NR2F2, PPP2R2A, HSP90AA1, AIFM1, ERP29, DHCR24, SLC11A2, PTK2, ALDH2, EPG5, AIF1L, ADCY5, SYT4, NFIB, PF4, GBP1, ADIPOR2, YWHAE, ELMO1, APOB,
STRIP2, PPBP, GADD45B, TSHB, EGLN3, MAP2K2, MDM2, BECN1, KLF4, TXN, GRIK1, CBLL1, EFNB3, TSC22D3, FOXO1, ALDOA, IRS1, AHR, ITGAM, FASN, MAP1A, MRPL18, CCNB2, ANXA1, ARG2,
MAP4K4, NT5E, CCNA1, MKNK2, BRAF, MTHFD2, PRKAR2B

Gene set: Hallucinations
Perceptions in a conscious and awake state in the absence of external stimuli which have qualities of real perception, in that they are vivid, substantial, and located in external objective space. (Human Phenotype Ontology, HP_0000738)
Link: http://ctdbase.org/detail.go?type=disease&acc=MESH:D006212
